GO term: aldose 1-dehydrogenase activity
Species: Homo sapiens
Database: Gene Ontology annotations
Description: Catalysis of the reaction: D-aldose + NAD+ = D-aldonolactone + NADH.
Identifier: GO:0047640
Parent terms: is a oxidoreductase activity, acting on the CH-OH group of donors, NAD or NADP as acceptor
Aspect: molecular function
Evidence codes: IEA electronic annotation

Genes annotated directly (1):
- H6PD (hexose-6-phosphate dehydrogenase/glucose 1-dehydrogenase): enables, IEA
